Pathway: PID_ALPHA_SYNUCLEIN_PATHWAY
Species: Rattus norvegicus
Database: MSigDB C2, Enrichment Map gene sets
Note: members projected from human orthologs

Genes (31):
- Fkbp1a (FKBP prolyl isomerase 1A)
- Hck (HCK proto-oncogene, Src family tyrosine kinase)
- Uchl1 (ubiquitin C-terminal hydrolase L1)
- Prkcd (protein kinase C, delta)
- Tor1a (torsin family 1, member A)
- Prkn (parkin RBR E3 ubiquitin protein ligase)
- Plcb2 (phospholipase C, beta 2)
- Src (SRC proto-oncogene, non-receptor tyrosine kinase)
- Mapk3 (mitogen activated protein kinase 3)
- Ppp2r5d (protein phosphatase 2, regulatory subunit B', delta)
- Pld2 (phospholipase D2)
- Park7 (Parkinsonism associated deglycase)
- Fgr (FGR proto-oncogene, Src family tyrosine kinase)
- Grk5 (G protein-coupled receptor kinase 5)
- Klk6 (kallikrein related-peptidase 6)
- Ptk2b (protein tyrosine kinase 2 beta)
- Blk (BLK proto-oncogene, Src family tyrosine kinase)
- Pld1 (phospholipase D1)
- Csnk2a1 (casein kinase 2 alpha 1)
- Syk (spleen associated tyrosine kinase)
- Slc6a3 (solute carrier family 6 member 3)
- Snca (synuclein alpha)
- Maob (monoamine oxidase B)
- Lyn (LYN proto-oncogene, Src family tyrosine kinase)
- Bad (BCL2-associated agonist of cell death)
- Ube2l3 (ubiquitin-conjugating enzyme E2L 3)
- Fyn (FYN proto-oncogene, Src family tyrosine kinase)
- Yes1 (YES proto-oncogene 1, Src family tyrosine kinase)
- Th (tyrosine hydroxylase)
- Mapk1 (mitogen activated protein kinase 1)
- Lck (LCK proto-oncogene, Src family tyrosine kinase)
